Organism: Homo sapiens
Source: Harmonizome dataset CCLE Cell Line Gene Mutation Profiles
Set type: cell line
Association: gene-cell line associations by mutation of gene in cell line
Measurement: gene mutation by hybrid capture sequencing

Genes (78):
PDE4DIP, SMC2, AKAP4, RAPGEF2, CHD1, LETM2, TTBK2, AKAP12, PIK3C2G, LGR5, NFIA, PRKAR1A, AKAP9, CDC42BPB, MECOM, CRYBG1, PRKG1, ADAMTSL3, AURKC, FGFR3, ADAMTS20, GLI3, OR2L13, CEP43, ITIH6,
EWSR1, ACACA, ALPK2, TNRC6B, MAP4K1, KLK7, RECQL4, BCR, NCAM1, CREB3L2, COL14A1, C1QTNF12, MTCL1, MAP3K14, APC, ADGRG4, ILK, MAML3, CLTCL1, PDGFA, FLI1, MEF2A, TP53, MAP3K10, CNTRL,
VEGFC, NR1H2, TACC3, TP63, TTN, NEXMIF, HECW1, FN1, PAX3, PCP4L1, MYH1, IL21R, MGA, MAML2, PRKD3, UBR5, COQ8A, ISG15, NEK3, MAP3K1, PAK3, PRKDC, FYN, GLYAT, GRIA3,
PDGFRA, GUCY2C, ALPK1

Gene list: RH41
cell line derived from soft_tissue (Cancer Cell Line Encyclopedia)
